Organism: Homo sapiens
Source: ChIP-Atlas target genes
Method: ChIP-seq peaks within 5 kb of the transcription start site, averaged over public experiments; at most 1,000 genes are listed

Genes ranked by mean peak score (79):
- MTRNR2L1 (MT-RNR2 like 1 (pseudogene))
- NPAS4 (neuronal PAS domain protein 4)
- DUX4 (double homeobox 4)
- PDE4A (phosphodiesterase 4A)
- GSTA4 (glutathione S-transferase alpha 4)
- HTR5A (5-hydroxytryptamine receptor 5A)
- FRG2C (FSHD region gene 2 family member C)
- CDON (cell adhesion associated, oncogene regulated)
- NKX1-1 (NK1 homeobox 1)
- P4HB (prolyl 4-hydroxylase subunit beta)
- FRG2 (FSHD region gene 2)
- BMAL1 (basic helix-loop-helix ARNT like 1)
- FAM24A (family with sequence similarity 24 member A)
- ARID4A (AT-rich interaction domain 4A)
- RASGRF2 (Ras protein specific guanine nucleotide releasing factor 2)
- SLAMF1 (signaling lymphocytic activation molecule family member 1)
- GTPBP6 (GTP binding protein 6)
- MTRNR2L2 (MT-RNR2 like 2 (pseudogene))
- MSH3 (mutS homolog 3)
- DHFR (dihydrofolate reductase)
- GOLGA6D (golgin A6 family member D)
- RAB37 (RAB37, member RAS oncogene family)
- TPGS2 (tubulin polyglutamylase complex subunit 2)
- UBE3C (ubiquitin protein ligase E3C)
- IQSEC3 (IQ motif and Sec7 domain ArfGEF 3)
- TMEM278 (transmembrane protein 278)
- ANKRD65 (ankyrin repeat domain 65)
- UCKL1 (uridine-cytidine kinase 1 like 1)
- DOLPP1 (dolichyldiphosphatase 1)
- FZD5 (frizzled class receptor 5)
- XKR7 (XK related 7)
- SPAAR (small regulatory polypeptide of amino acid response)
- STAP2 (signal transducing adaptor family member 2)
- MPND (MPN domain containing)
- GALM (galactose mutarotase)
- UFL1 (UFM1 specific ligase 1)
- JUP (junction plakoglobin)
- KIAA1614 (KIAA1614)
- OPLAH (5-oxoprolinase, ATP-hydrolysing)
- HPCA (hippocalcin)
- USP17L5 (ubiquitin specific peptidase 17 like family member 5)
- USP17L30 (ubiquitin specific peptidase 17 like family member 30)
- USP17L29 (ubiquitin specific peptidase 17 like family member 29)
- USP17L28 (ubiquitin specific peptidase 17 like family member 28)
- USP17L27 (ubiquitin specific peptidase 17 like family member 27)
- USP17L26 (ubiquitin specific peptidase 17 like family member 26)
- USP17L25 (ubiquitin specific peptidase 17 like family member 25)
- USP17L24 (ubiquitin specific peptidase 17 like family member 24)
- INSM2 (INSM transcriptional repressor 2)
- SNRPN (small nuclear ribonucleoprotein polypeptide N)
- SYNJ2BP-COX16 (SYNJ2BP-COX16 readthrough)
- SYNJ2BP (synaptojanin 2 binding protein)
- CALCOCO2 (calcium binding and coiled-coil domain 2)
- CNN1 (calponin 1)
- OSGIN1 (oxidative stress induced growth inhibitor 1)
- SMIM17 (small integral membrane protein 17)
- RPF1 (ribosome production factor 1 homolog)
- KLHL12 (kelch like family member 12)
- TPRKB (TP53RK binding protein)
- GLRA1 (glycine receptor alpha 1)
- ZNF649 (zinc finger protein 649)
- CELSR3 (cadherin EGF LAG seven-pass G-type receptor 3)
- AP3M2 (adaptor related protein complex 3 subunit mu 2)
- WDR36 (WD repeat domain 36)
- SLC35A4 (solute carrier family 35 member A4)
- APBB3 (amyloid beta precursor protein binding family B member 3)
- SCAF1 (SR-related CTD associated factor 1)
- RRAS (RAS related)
- APOBEC4 (apolipoprotein B mRNA editing enzyme catalytic polypeptide like 4)
- IFRD2 (interferon related developmental regulator 2)
- PPP5D1P (PPP5 tetratricopeptide repeat domain containing 1, pseudogene)
- CALM3 (calmodulin 3)
- CPLX2 (complexin 2)
- CXXC1 (CXXC finger protein 1)
- CLPB (ClpB family mitochondrial disaggregase)
- CHAMP1 (chromosome alignment maintaining phosphoprotein 1)
- LOC102724652 (crystallin alpha A2)
- CRYAA (crystallin alpha A)
- TPD52L1 (TPD52 like 1)

Factor: TRERF1 (transcriptional regulating factor 1)
